Disease: Kleefstra syndrome 1
Species: Homo sapiens
Database: Rat Genome Database disease ontology annotations
Description: A Kleefstra syndrome that is characterized by severe mental retardation, hypotonia, microcephaly, epileptic seizures, flat face with hypertelorism, synophrys, anteverted nares, everted lower lip, carp mouth with macroglossia, and heart defects and that has material basis in a microdeletion in the chromosome region 9q34.3 or by a point mutation in the EHMT1 gene located in that region.
Identifier: DOID:0060352
Synonyms: 9q34.3 deletion syndrome; 9q34.3 microdeletion syndrome; 9q34 deletion syndrome; 9q subtelomeric deletion syndrome; 9q- syndrome; chromosome 9q34.3 deletion syndrome
Parent terms: is a autosomal dominant disease; is a chromosomal deletion syndrome; is a Kleefstra syndrome
Evidence codes: EXP inferred from experiment; IAGP association of genotype and phenotype; ISS sequence or structural similarity

Genes annotated directly (4):
- ZMYM2 (zinc finger MYM-type containing 2): IAGP from ClinVar PMID:25741868
- PAEP (progestagen associated endometrial protein): IAGP from ClinVar PMID:25741868
- EHMT1 (euchromatic histone lysine methyltransferase 1): EXP from CTD; IAGP from ClinVar; IAGP from OMIM; 13 more
- ABCC9 (ATP binding cassette subfamily C member 9): IAGP from ClinVar PMID:21344641

Genes annotated directly: IAGP from ClinVar (9):
- DSP (desmoplakin)
- HADHB (hydroxyacyl-CoA dehydrogenase trifunctional multienzyme complex subunit beta)
- KIF16B (kinesin family member 16B)
- LAMA5 (laminin subunit alpha 5)
- MYOF (myoferlin)
- NRDC (nardilysin convertase)
- SFTPA1 (surfactant protein A1)
- TASP1 (taspase 1)
- TBC1D4 (TBC1 domain family member 4)
